Organism: Candida parapsilosis CDC317
Source: Gene Ontology annotations
Aspect: cellular component
Evidence codes: IEA electronic annotation

Genes annotated directly (1):
- RPN10: part of, IEA

GO term: proteasome regulatory particle, lid subcomplex
The subcomplex of the proteasome regulatory particle that forms the peripheral lid, which is added on top of the base subcomplex.
Identifier: GO:0008541
Parent terms: is a protein-containing complex; part of proteasome regulatory particle
